NRF1 (part 3 of 4)
Homo sapiens, Harmonizome dataset ENCODE Transcription Factor Targets

nuclear respiratory factor 1. This gene encodes a protein that homodimerizes and functions as a transcription factor which activates the expression of some key metabolic genes regulating cellular growth and nuclear genes required for respiration, heme biosynthesis, and mitochondrial DNA transcription and replication. The protein has also been associated with the regulation of neurite outgrowth. Alternative splicing results in multiple transcript variants. Confusion has occurred in bibliographic databases due to the shared symbol of NRF1 for this gene and for "nuclear factor (erythroid-derived 2)-like 1" which has an official symbol of NFE2L1. [provided by RefSeq, May 2014] (NCBI Entrez Gene Database, 4899)

Link: http://www.ncbi.nlm.nih.gov/gene/4899
Set type: transcription factor
Association: target gene-transcription factor associations by binding of transcription factor near transcription start site of gene
Measurement: transcription factor DNA-binding by ChIP-seq

Genes, continued:
MIR210HG MIR2110 MIR212 MIR22 MIR22HG MIR25 MIR2861 MIR301B MIR302A MIR302B MIR302C MIR302D MIR30E MIR3134 MIR3143 MIR3153 MIR3158-1 MIR3158-2 MIR3162 MIR3175 MIR3178 MIR3180-4 MIR3180-5 MIR3188 MIR3190
MIR3191 MIR3193 MIR3199-1 MIR3199-2 MIR320A MIR339 MIR33B MIR345 MIR34B MIR34C MIR3610 MIR3613 MIR3615 MIR3621 MIR3648-1 MIR3649 MIR3651 MIR3652 MIR3654 MIR3655 MIR3656 MIR365A MIR3661 MIR3663 MIR3665
MIR367 MIR3678 MIR3679 MIR3684 MIR3687-1 MIR378D2 MIR3912 MIR3913-1 MIR3913-2 MIR3917 MIR3936HG MIR3939 MIR3945 MIR3960 MIR425 MIR4258 MIR4273 MIR4285 MIR4298 MIR4322 MIR4323 MIR4426 MIR4434 MIR4437 MIR4442
MIR4449 MIR4453 MIR4453HG MIR4462 MIR4469 MIR4470 MIR4471 MIR4479 MIR4482 MIR4488 MIR4489 MIR4493 MIR449A MIR449B MIR449C MIR4505 MIR4513 MIR4515 MIR4519 MIR452 MIR4521 MIR4522 MIR4523 MIR4526 MIR4530
MIR4531 MIR4534 MIR4536-1 MIR4636 MIR4645 MIR4646 MIR4647 MIR4651 MIR4665 MIR4666A MIR4674 MIR4678 MIR4683 MIR4687 MIR4690 MIR4695 MIR4707 MIR4709 MIR4710 MIR4714 MIR4716 MIR4733 MIR4734 MIR4735 MIR4736
MIR4738 MIR4741 MIR4750 MIR4754 MIR4757 MIR4767 MIR4781 MIR4784 MIR4787 MIR4795 MIR483 MIR484 MIR548C MIR548H4 MIR548Z MIR564 MIR567 MIR611 MIR614 MIR623 MIR632 MIR636 MIR638 MIR639 MIR641
MIR646HG MIR648 MIR659 MIR661 MIR663A MIR663B MIR7-3HG MIR718 MIR759 MIR760 MIR762 MIR9-2 MIR92A1 MIR92B MIR93 MIR933 MIR935 MIRLET7I MIS12 MIS18A MIS18BP1 MISO1 MITD1 MIX23 MIXL1
MKKS MKLN1 MKNK1 MKNK2 MKRN1 MKRN2 MKRN3 MKS1 MLEC MLF1 MLF2 MLH1 MLH3 MLKL MLLT1 MLLT10 MLLT10P1 MLLT11 MLLT3 MLLT6 MLST8 MLX MLXIP MLXIPL MMAA
MMAB MMACHC MMADHC MMD MMP14 MMP15 MMP16 MMP2 MMP23B MMP28 MMP9 MMRN1 MMS19 MMS22L MMUT MN1 MND1 MNMIP1 MNS1 MNT MNX1 MOAP1 MOB1A MOB2 MOB3A
MOB3B MOB3C MOB4 MOCS2 MOCS3 MOGS MOK MON1A MON1B MON2 MORC2 MORC2-AS1 MORC3 MORF4L1 MORF4L2 MORN1 MORN2 MORN4 MORN5 MOSPD2 MOSPD3 MOV10 MPC1 MPC2 MPDU1
MPG MPHOSPH10 MPHOSPH6 MPHOSPH8 MPI MPLKIP MPND MPP1 MPPE1 MPRIP MPST MPV17L2 MPZL1 MRE11 MREG MRFAP1 MRFAP1L1 MRGBP MRI1 MRM1 MRM2 MRM3 MRNIP MROH6 MROH8
MRPL1 MRPL10 MRPL11 MRPL12 MRPL13 MRPL14 MRPL15 MRPL16 MRPL17 MRPL18 MRPL2 MRPL20 MRPL21 MRPL22 MRPL24 MRPL27 MRPL30 MRPL32 MRPL33 MRPL34 MRPL36 MRPL37 MRPL38 MRPL39 MRPL4
MRPL40 MRPL42 MRPL43 MRPL44 MRPL45 MRPL45P2 MRPL46 MRPL48 MRPL49 MRPL50 MRPL51 MRPL53 MRPL54 MRPL55 MRPL57 MRPL58 MRPS10 MRPS11 MRPS12 MRPS14 MRPS15 MRPS17 MRPS18A MRPS18C MRPS2
MRPS21 MRPS22 MRPS23 MRPS24 MRPS25 MRPS26 MRPS27 MRPS28 MRPS31 MRPS33 MRPS34 MRPS35 MRPS6 MRPS7 MRPS9 MRRF MRS2 MRTFA MRTFB MRTO4 MS4A13 MSANTD2 MSANTD3 MSANTD4 MSC
MSH2 MSH3 MSH4 MSH6 MSI2 MSL1 MSL2 MSL3 MSL3B MSMO1 MSRA MSRB1 MSRB2 MST1 MST1P2 MT1A MT1DP MT1H MT1X MT2A MT3 MTA2 MTA3 MTAP MTARC2
MTBP MTCH1 MTCH2 MTCP1 MTERF1 MTERF2 MTERF3 MTERF4 MTF1 MTF2 MTFMT MTFP1 MTFR1 MTFR1L MTFR2 MTG1 MTG2 MTHFD1 MTHFD1L MTHFD2 MTHFD2L MTHFR MTHFS MTHFSD MTIF2
MTIF3 MTM1 MTMR10 MTMR12 MTMR14 MTMR2 MTMR3 MTMR4 MTMR6 MTMR7 MTMR9 MTMR9LP MTNAP1 MTOR MTPAP MTPN MTR MTRES1 MTREX MTRF1L MTRFR MTRR MTSS1 MTSS2 MTURN
MTX1 MTX2 MUC1 MUL1 MUM1 MUS81 MUTYH MVB12A MVD MVK MX2 MXD1 MXD3 MXD4 MXI1 MYADML MYB MYBBP1A MYBL1 MYBL2 MYC MYCBP MYCBP2 MYCBPAP MYCL
MYD88 MYDGF MYF6 MYG1 MYH10 MYH11 MYH7 MYH7B MYH9 MYL12A MYL12B MYL5 MYL6 MYLK-AS1 MYNN MYO18A MYO19 MYO1B MYO1C MYO1D MYO5A MYO5C MYO7A MYO9A MYO9B
MYOCD MYOD1 MYORG MYPOP MYRF-AS1 MYRIP MZB1 MZF1 MZT1 MZT2A MZT2B N4BP1 N4BP2 N4BP2L1 N4BP2L2 N4BP3 NAA10 NAA11 NAA15 NAA16 NAA25 NAA30 NAA35 NAA38 NAA40
NAA50 NAA60 NAA80 NAB2 NABP1 NABP2 NACA NACAD NACC2 NADK NADK2 NADSYN1 NAE1 NAF1 NAGA NAGK NAGLU NAIF1 NALF2 NAMPT NANOS1 NANP NANS NAP1L1 NAP1L4
NAPA NAPB NAPEPLD NAPG NAPRT NARF NARS1 NARS2 NASP NAT10 NAT9 NAV1 NAXE NBEA NBEAL1 NBEAL2 NBL1 NBN NBPF1 NBPF11 NBPF15 NBPF3 NBR1 NBR2 NCAM1
NCAN NCAPD2 NCAPD3 NCAPG NCAPG2 NCAPH NCAPH2 NCBP1 NCBP2 NCBP3 NCDN NCEH1 NCF2 NCF4 NCK1 NCK2 NCKAP1L NCKAP5L NCKIPSD NCOA2 NCOA3 NCOA4 NCOA5 NCOA7 NCOR1
NCOR2 NCR2 NCS1 NCSTN NDC1 NDC80 NDE1 NDEL1 NDFIP1 NDFIP2 NDN NDNF NDRG1 NDRG3 NDST2 NDUFA1 NDUFA11 NDUFA12 NDUFA13 NDUFA2 NDUFA3 NDUFA5 NDUFA6 NDUFA8 NDUFA9
NDUFAB1 NDUFAF1 NDUFAF3 NDUFAF4 NDUFAF5 NDUFAF6 NDUFAF7 NDUFAF8 NDUFB1 NDUFB10 NDUFB11 NDUFB2 NDUFB3 NDUFB4 NDUFB6 NDUFB7 NDUFB8 NDUFB9 NDUFC1 NDUFS1 NDUFS3 NDUFS5 NDUFS6 NDUFS7 NDUFS8
NDUFV1 NDUFV2 NDUFV3 NEAT1 NECAB3 NECAP2 NECTIN1 NECTIN2 NECTIN3 NECTIN3-AS1 NEDD1 NEDD4 NEDD8 NEDD8-MDP1 NEDD9 NEFH NEFL NEFM NEGR1 NEIL1 NEIL2 NEIL3 NEK1 NEK10 NEK11
NEK4 NEK5 NEK7 NEK8 NELFA NELFB NELFCD NEMF NEMP2 NENF NEO1 NETO2 NEU3 NEURL1 NEURL2 NEURL3 NEURL4 NEUROD1 NEUROD2 NEUROG2 NEUROG3 NEXMIF NF1 NF2 NFAT5
NFATC1 NFATC2IP NFATC3 NFE2 NFE2L1 NFE2L2 NFE2L3 NFIA NFIC NFIL3 NFKB1 NFKB2 NFKBIA NFKBIB NFKBID NFKBIL1 NFKBIZ NFRKB NFS1 NFU1 NFX1 NFXL1 NFYA NFYB NFYC
NGDN NGF NGFR NGLY1 NGRN NHEJ1 NHERF1 NHLH2 NHLRC1 NHLRC2 NHLRC3 NHP2 NHSL1-AS1 NIBAN1 NIBAN3 NICN1 NICOL1 NID2 NIFK NIM1K NIN NINJ1 NIP7 NIPA1 NIPA2
NIPAL1 NIPAL3 NIPBL NIPSNAP1 NIPSNAP2 NIPSNAP3A NIPSNAP3B NISCH NIT1 NIT2 NKAIN2 NKAIN3 NKAPD1 NKAPP1 NKD2 NKIRAS1 NKIRAS2 NKRF NKTR NKX6-3 NLE1 NLK NLRC3 NLRC4 NLRP1
NLRP14 NLRX1 NMBR NMD3 NME1 NME1-NME2 NME2 NME3 NME6 NMNAT1 NMRAL1 NMRK1 NMRK2 NMT1 NMT2 NMUR1 NNAT NOA1 NOB1 NOC2L NOC3L NOC4L NOCT NOD1 NOD2
NOL11 NOL3 NOL4 NOL4L NOL6 NOL7 NOL8 NOLC1 NOM1 NOMO1 NOMO2 NOMO3 NONO NOP14 NOP14-AS1 NOP16 NOP2 NOP53 NOP56 NOP58 NOPCHAP1 NOTCH1 NOVA1 NOXA1 NPAS1
NPAS3 NPAS4 NPAT NPC1 NPC2 NPDC1 NPEPPS NPHP3 NPHP3-ACAD11 NPHP3-AS1 NPHP4 NPL NPLOC4 NPM1 NPM3 NPR1 NPR2 NPRL2 NPRL3 NPTN NPTX2 NPTXR NPY1R NPY2R NPY5R
NQO2 NR0B1 NR1D1 NR1D2 NR1H2 NR1H3 NR2C1 NR2C2 NR2C2AP NR2F2 NR2F6 NR3C1 NR4A1 NR4A2 NR4A3 NR5A2 NR6A1 NRARP NRAS NRBF2 NRBP1 NRBP2 NRCAM NRDC NRF1
NRG2 NRGN NRIP3 NRM NRN1 NRP2 NRROS NRSN1 NRSN2 NRXN1 NRXN2 NSD1 NSD2 NSD3 NSDHL NSFL1C NSG1 NSG2 NSL1 NSMCE2 NSMCE3 NSMCE4A NSUN2 NSUN3 NSUN5
NSUN6 NSUN7 NT5C NT5C2 NT5C3A NT5C3B NT5DC1 NT5DC2 NT5DC3 NT5E NTAN1 NTAQ1 NTHL1 NTMT1 NTN3 NTNG1 NTPCR NTRK1 NTRK2 NTSR2 NUAK2 NUB1 NUBP1 NUBP2 NUBPL
NUCB1 NUCB2 NUCKS1 NUCLEOLIN NUDC NUDCD1 NUDCD2 NUDCD3 NUDT1 NUDT10 NUDT11 NUDT12 NUDT14 NUDT15 NUDT16 NUDT16L1 NUDT17 NUDT18 NUDT19 NUDT2 NUDT21 NUDT22 NUDT3 NUDT4 NUDT4B
NUDT5 NUDT6 NUDT7 NUDT8 NUDT9 NUF2 NUFIP1 NUFIP2 NUMA1 NUMB NUMBL NUP107 NUP133 NUP153 NUP155 NUP160 NUP188 NUP205 NUP210 NUP214 NUP35 NUP42 NUP43 NUP50 NUP54
NUP58 NUP62 NUP85 NUP88 NUP93 NUP98 NUS1 NUSAP1 NUTF2 NVL NWD1 NXF1 NXPE3 NXPH3 NXT1 NXT2 NYAP1 OAF OARD1 OAS3 OASL OAT OAZ1 OAZ2 OBI1
OBSL1 OCEL1 OCIAD1 OCLN ODAD1 ODAD3 ODAD4 ODC1 ODF2 ODR4 OFD1 OGA OGDH OGDHL OGFOD1 OGFOD2 OGFOD3 OGFR OGG1 OGT OIP5 OIP5-AS1 OLA1 OLIG1 OLIG2
OLIG3 OLMALINC OMA1 ONECUT1 OPA1 OPA3 OPHN1 OPLAH OPN3 OPRL1 OPTN OR1L3 OR2L13 OR51A2 OR51D1 OR6B1 OR6N2 ORAI1 ORAI2 ORAI3 ORC2 ORC3 ORC4 ORC5 ORC6
ORMDL1 ORMDL2 ORMDL3 OS9 OSBP OSBPL11 OSBPL1A OSBPL2 OSBPL3 OSBPL6 OSBPL8 OSBPL9 OSCAR OSCP1 OSER1 OSGEPL1 OSGIN1 OSGIN2 OSM OSMR OSR1 OSR2 OST4 OSTC OSTF1
OSTM1 OTUB1 OTUB2 OTUD1 OTUD3 OTUD4 OTUD5 OTUD6B OTUD7B OTULIN OTX1 OVCA2 OVOL1 OVOL2 OXA1L OXCT1 OXNAD1 OXR1 OXSM OXSR1 OXTR P2RX4 P2RX5 P2RX5-TAX1BP3 P2RX6
P2RX7 P2RY2 P2RY8 P3H1 P3H4 P4HA1 P4HB P4HTM PA2G4 PAAF1 PABIR1 PABIR2 PABIR3 PABPC1 PABPC1L PABPC4 PABPC5 PABPN1 PACC1 PACRG PACRGL PACS1 PACS2 PACSIN1 PACSIN3
PADI2 PADI6 PAF1 PAFAH1B1 PAFAH1B2 PAFAH1B3 PAFAH2 PAG1 PAGE2 PAGE2B PAGE5 PAGR1 PAH PAICS PAIP1 PAIP2 PAIP2B PAK1 PAK2 PAK3 PAK5 PALB2 PALD1 PALM2AKAP2 PALM3
PALS1 PALS2 PAM16 PAMR1 PAN2 PAN3 PAN3-AS1 PANK1 PANK2 PANK3 PANK4 PANX1 PAPLN PAPOLA PAPOLG PAPSS1 PAQR3 PAQR4 PAQR8 PARD3 PARD6A PARD6B PARK7 PARL PARM1
PARN PARP11 PARP12 PARP14 PARP16 PARP2 PARP3 PARP4 PARP6 PARP9 PARS2 PASK PATL1 PATZ1 PAWR PAX1 PAX5 PAX6 PAX6-AS1 PAX7 PAXBP1 PAXBP1-AS1 PAXIP1 PAXX PBDC1
PBLD PBRM1 PBX3 PBX4 PBXIP1 PC PCBD1 PCBD2 PCBP1 PCBP1-AS1 PCBP2 PCCA PCCB PCDH1 PCDH9 PCDHAC2 PCDHB16 PCDHGB4 PCDHGB5 PCDHGB6 PCDHGB7 PCDHGC3 PCED1A PCF11 PCGF1
PCGF2 PCGF3 PCGF5 PCGF6 PCID2 PCIF1 PCK2 PCLAF PCLO PCM1 PCMT1 PCMTD1 PCMTD2 PCNA PCNA-AS1 PCNT PCNX1 PCNX3 PCNX4 PCOTH PCSK1N PCSK2 PCSK4 PCSK7 PCTP
PCYOX1 PCYOX1L PCYT1A PCYT2 PDCD1 PDCD10 PDCD11 PDCD2 PDCD2L PDCD4 PDCD5 PDCD6 PDCD6IP PDCD7 PDCL3 PDE12 PDE1B PDE3B PDE4A PDE4DIP PDE6D PDE7A PDE8A PDF PDGFA
PDGFD PDGFRB PDGFRL PDHA1 PDHB PDHX PDIA3 PDIA4 PDIA5 PDIA6 PDIK1L PDK1 PDK2 PDK3 PDK4 PDLIM1 PDLIM5 PDLIM7 PDP1 PDP2 PDPK1 PDPR PDRG1 PDS5A PDS5B
PDSS1 PDSS2 PDXDC1 PDXDC2P-NPIPB14P PDXK PDXP PDZD11 PDZD7 PDZD8 PDZRN4 PEAK1 PEBP1 PEDS1 PEDS1-UBE2V1 PEF1 PEG10 PEG3 PELI1 PELI3 PELP1 PENK PER1 PER2 PET100 PET117
PEX1 PEX10 PEX11A PEX11B PEX11G PEX12 PEX13 PEX14 PEX16 PEX19 PEX2 PEX26 PEX3 PEX39 PEX5 PEX6 PEX7 PFDN1 PFDN2 PFDN4 PFDN5 PFKFB2 PFKFB4 PFKL PFKM
PFKP PFN1 PFN2 PFN3 PFN4 PGAM1 PGAM5 PGAP1 PGAP2 PGAP3 PGBD1 PGBD2 PGBD4 PGD PGGT1B PGK1 PGLS PGM1 PGM2 PGM2L1 PGM3 PGP PGPEP1 PGRMC1 PGRMC2
PGS1 PHACTR4 PHAF1 PHAX PHB1 PHB2 PHC1 PHC3 PHETA1 PHF1 PHF10 PHF11 PHF12 PHF13 PHF14 PHF19 PHF20 PHF20L1 PHF21A PHF21B PHF23 PHF6 PHF7 PHF8 PHIP
PHKA1 PHKA2 PHKB PHKG2 PHLDA1 PHLDA3 PHLDB3 PHLPP1 PHOSPHO1 PHOSPHO2 PHOSPHO2-KLHL23 PHPT1 PHTF2 PHYH PHYHIP PHYHIPL PHYKPL PI4K2A PI4K2B PI4KA PI4KB PIAS1 PIAS3 PIAS4 PIBF1
PICALM PID1 PIDD1 PIERCE1 PIEZO1 PIEZO2 PIF1 PIGA PIGB PIGF PIGH PIGK PIGL PIGM PIGN PIGO PIGP PIGS PIGT PIGU PIGV PIGW PIGX PIGZ PIH1D1
PIH1D2 PIK3AP1 PIK3C3 PIK3CA PIK3CD PIK3IP1 PIK3R1 PIK3R2 PIK3R3 PIK3R4 PIK3R5 PIK3R6 PIKFYVE PILRB PIM2 PIM3 PIMREG PIN1 PIN4 PINK1 PINX1 PIP4K2A PIP4K2B PIP4K2C PIP4P1
PIP4P2 PIP5K1A PIP5K1B PIP5K1C PISD PITHD1 PITPNA PITPNB PITPNC1 PITPNM1 PITRM1 PITX3 PJA1 PJA2 PJVK PKD1 PKD2L2 PKHD1L1 PKIA PKIB PKM PKMYT1 PKN1 PKN2 PKNOX1
PKP2 PKP3 PKP4 PLA1A PLA2G12A PLA2G15 PLA2G4C PLA2G6 PLA2G7 PLAA PLAAT1 PLAC8 PLAG1 PLAGL1 PLAGL2 PLBD1 PLBD2 PLCB1 PLCB4 PLCD3 PLCE1 PLCG1 PLCG2 PLCL1 PLCL2
PLCXD2 PLD1 PLD3 PLD4 PLD6 PLEC PLEKHA1 PLEKHA2 PLEKHA3 PLEKHA4 PLEKHA6 PLEKHA8 PLEKHA8P1 PLEKHB1 PLEKHB2 PLEKHF1 PLEKHF2 PLEKHG1 PLEKHG2 PLEKHG4 PLEKHG7 PLEKHH3 PLEKHJ1 PLEKHM2 PLEKHM3
PLEKHO1 PLEKHO2 PLGRKT PLIN3 PLK1 PLK3 PLK4 PLLP PLOD1 PLOD3 PLPBP PLPP1 PLPP3 PLPP5 PLPP6 PLPPR1 PLPPR2 PLRG1 PLS1 PLS3 PLSCR1 PLSCR3 PLSCR4 PLTP PLXDC1
PLXDC2 PLXNA2 PLXNB1 PLXNC1 PM20D2 PMAIP1 PMEL PMEPA1 PMF1 PMF1-BGLAP PML PMM1 PMM2 PMP2 PMP22 PMPCA PMPCB PMS1 PMS2 PMS2P1 PMS2P3 PMS2P4 PMS2P5 PNISR PNKD
PNKP PNMA1 PNMA8A PNMA8B PNMT PNN PNO1 PNP PNPLA2 PNPLA3 PNPLA4 PNPLA5 PNPLA6 PNPLA8 PNPO PNPT1 PNRC1 PNRC2 POC1A POC1B POC1B-GALNT4 POC5 PODNL1 PODXL POFUT1
POFUT2 POFUT3 POFUT4 POGK POGLUT1 POGLUT2 POGLUT3 POGZ POLA1 POLA2 POLB POLD1 POLD2 POLD4 POLDIP2 POLDIP3 POLE2 POLE3 POLE4 POLG POLG2 POLH POLI POLK POLL
POLM POLR1A POLR1B POLR1C POLR1D POLR1E POLR1F POLR2A POLR2B POLR2C POLR2D POLR2E POLR2F POLR2G POLR2H POLR2I POLR2J POLR2J2 POLR2J3 POLR2J4 POLR2K POLR2L POLR3A POLR3B POLR3C
POLR3D POLR3E POLR3F POLR3G POLR3GL POLR3H POLR3K POLRMT POM121 POM121C POM121L2 POMGNT2 POMK POMP POMT1 POMT2 PON3 POP1 POP4 POP5 POP7 POPDC1 POPDC1-AS1 POR PORCN
POT1 POU2AF1 POU2F1 POU2F2 POU3F2 POU4F1 POU4F2 POU6F1 PPA1 PPA2 PPAN PPAN-P2RY11 PPARA PPARG PPARGC1B PPAT PPCDC PPCS PPDPF PPFIA1 PPFIA3 PPFIBP1 PPFIBP2 PPHLN1 PPIA
PPIB PPIC PPID PPIE PPIF PPIG PPIH PPIL1 PPIL2 PPIL4 PPIL6 PPM1B PPM1D PPM1F PPM1G PPM1J PPM1K PPM1L PPM1M PPM1N PPME1 PPOX PPP1CA PPP1CB PPP1CC
PPP1R12A PPP1R12B PPP1R12C PPP1R13B PPP1R14A PPP1R14B PPP1R14C PPP1R15A PPP1R15B PPP1R16B PPP1R2 PPP1R21 PPP1R27 PPP1R35 PPP1R36 PPP1R37 PPP1R3B PPP1R3D PPP1R3E PPP1R3F PPP1R3G PPP1R42 PPP1R7 PPP1R8 PPP1R9B
PPP2CA PPP2CB PPP2R1A PPP2R1B PPP2R2A PPP2R3B PPP2R3C PPP2R5A PPP2R5B PPP2R5C PPP2R5D PPP2R5E PPP3CB PPP3CC PPP3R1 PPP4R1 PPP4R2 PPP4R3A PPP4R3B PPP4R4 PPP5C PPP6C PPP6R1 PPP6R2 PPP6R3
PPRC1 PPT1 PPTC7 PPWD1 PQBP1 PRADC1 PRAF2 PRAME PRC1 PRCC PRCP PRDM1 PRDM10 PRDM10-DT PRDM15 PRDM16 PRDM2 PRDM4 PRDM7 PRDM8 PRDM9 PRDX1 PRDX2 PRDX3 PRDX4
PRDX5 PRDX6 PREB PRELID2 PRELID3A PRELID3B PREP PREPL PREX1 PRH1-PRR4 PRICKLE4 PRIM1 PRIM2 PRIMA1 PRIMPOL PRKAA1 PRKAA2 PRKAB1 PRKAB2 PRKACA PRKAG1 PRKAR1A PRKAR1B PRKAR2A PRKAR2B
PRKCA PRKCB PRKCD PRKCE PRKCH PRKCI PRKCSH PRKCZ PRKD2 PRKDC PRKN PRKRA PRKRIP1 PRKX PRMT1 PRMT2 PRMT2IP PRMT3 PRMT5 PRMT6 PRMT7 PRMT8 PRMT9 PRND PRNP
PROB1 PROCA1 PROM1 PRORP PRORSD1P PROS1 PROSER1 PROSER3 PRP4K PRPF18 PRPF19 PRPF3 PRPF38B PRPF39 PRPF4 PRPF40A PRPF40B PRPF6 PRPF8 PRPSAP1 PRPSAP2 PRR11 PRR13 PRR14 PRR14L
PRR15 PRR16 PRR19 PRR29 PRR35 PRR5-ARHGAP8 PRR7 PRRC1 PRRC2C PRRG1 PRRT2 PRRT3 PRRX1 PRSS12 PRSS27 PRUNE1 PRUNE2 PRXL2A PRXL2B PSAP PSAT1 PSD PSD3 PSD4 PSEN1
PSEN2 PSENEN PSIP1 PSMA1 PSMA2 PSMA3 PSMA3-AS1 PSMA4 PSMA5 PSMA6 PSMA7 PSMB1 PSMB10 PSMB3 PSMB4 PSMB5 PSMB6 PSMB7 PSMB8 PSMC1 PSMC3IP PSMC4 PSMC5 PSMD1 PSMD11
PSMD12 PSMD13 PSMD2 PSMD3 PSMD4 PSMD5 PSMD6 PSMD7 PSMD8 PSMD9 PSME1 PSME2 PSME3 PSME3IP1 PSME4 PSMG1 PSMG3 PSMG4 PSORS1C2 PSPC1 PSPH PSRC1 PSTK PSTPIP1 PSTPIP2
PTAR1 PTBP1 PTBP2 PTBP3 PTCD1 PTCD2 PTCD3 PTDSS1 PTDSS2 PTEN PTGER1 PTGES2 PTGES3 PTGR1 PTGR2 PTGR3 PTK2 PTK2B PTK6 PTMA PTMS PTOV1 PTP4A1 PTP4A2 PTPA
PTPDC1 PTPMT1 PTPN1 PTPN12 PTPN13 PTPN18 PTPN2 PTPN22 PTPN23 PTPN3 PTPN4 PTPN5 PTPN6 PTPN7 PTPRC PTPRCAP PTPRG PTPRK PTPRR PTPRS PTPRZ1 PTRHD1 PTS PTTG1 PTTG1IP
PUDP PUF60 PUM1 PUM2 PUM3 PURA PURB PURG PUS1 PUS10 PUS3 PUS7 PUS7L PUSL1 PVR PVT1 PWP1 PWP2 PWWP2A PXDC1 PXDN PXK PXMP4 PXN PXT1
PXYLP1 PYCARD PYCR1 PYCR2 PYCR3 PYGB PYGL PYGO2 PYM1 PYROXD1 PYROXD2 PYY2 QARS QDPR QKI QNG1 QPCTL QRICH1 QSER1 QSOX1 QSOX2 QTGAL QTMAN QTRT2 R3HCC1
R3HCC1L R3HDM1 R3HDM4 RAB10 RAB11A RAB11B RAB11FIP1 RAB11FIP2 RAB11FIP3 RAB11FIP4 RAB12 RAB13 RAB14 RAB15 RAB18 RAB1A RAB1B RAB21 RAB23 RAB27A RAB28 RAB29 RAB2A RAB2B RAB30
RAB32 RAB33A RAB33B RAB34 RAB35 RAB36 RAB38 RAB39A RAB39B RAB3A RAB3C RAB3GAP1 RAB3GAP2 RAB3IP RAB40B RAB40C RAB4A RAB4B RAB4B-EGLN2 RAB5A RAB5B RAB5C RAB5IF RAB6A RAB6B
RAB6C RAB7A RAB8A RAB8B RAB9A RAB9B RABAC1 RABEP1 RABEP2 RABGAP1 RABGAP1L RABGEF1 RABGGTA RABGGTB RABIF RABL2A RABL6 RAC1 RAC2 RAC3 RACGAP1 RAD1 RAD17 RAD18 RAD21
RAD21-AS1 RAD21L1 RAD23A RAD23B RAD50 RAD51 RAD51AP1 RAD51B RAD51C RAD51D RAD51L3-RFFL RAD52 RAD54B RAD54L RAD9A RAD9B RADIL RADX RAE1 RAET1G RAET1K RAF1 RAI1 RAI14 RALA
RALB RALBP1 RALGAPA2 RALGAPB RALGDS RALGPS1 RALGPS2 RALY RAMAC RAMP1 RAN RANBP1 RANBP10 RANBP17 RANBP3 RANBP6 RANBP9 RANGAP1 RANGRF RAP1A RAP1B RAP1GDS1 RAP2A RAP2B RAPGEF1
RAPGEF4 RAPGEF6 RAPGEFL1 RARA RARG RARRES1 RARRES2 RARS1 RARS2 RASA1 RASA2 RASA3 RASA4CP RASAL2 RASAL3 RASD2 RASGEF1B RASGRP1 RASGRP2 RASIP1 RASL11A RASL11B RASSF1 RASSF10 RASSF2
RASSF3 RASSF4 RASSF5 RASSF6 RASSF7 RAVER1 RAVER2 RB1 RB1CC1 RBAK RBAK-RBAKDN RBBP4 RBBP5 RBBP6 RBBP7 RBBP8 RBBP9 RBCK1 RBFA RBFOX1 RBIS RBKS RBL1 RBL2 RBM10
RBM12 RBM12B RBM12B-AS1 RBM14 RBM14-RBM4 RBM15 RBM15B RBM17 RBM18 RBM19 RBM20 RBM22 RBM23 RBM26 RBM26-AS1 RBM27 RBM28 RBM3 RBM33 RBM34 RBM38 RBM39 RBM4 RBM43 RBM45
RBM47 RBM48 RBM4B RBM5 RBM6 RBM7 RBM8A RBMS3 RBMX RBMX2 RBMXL1 RBP5 RBPJ RBSN RBX1 RC3H2 RCAN1 RCAN3 RCAN3AS RCBTB1 RCBTB2 RCC1 RCC1L RCC2 RCCD1
RCE1 RCHY1 RCL1 RCN2 RCOR1 RCOR2 RCOR3 RCSD1 RDH10 RDH11 RDH14 RDM1 RDX REC8 RECQL RECQL4 RECQL5 REEP2 REEP3 REEP4 REEP5 REEP6 REL RELA RELB
RELCH RELL1 RELL2 RELT REM2 REPIN1 REPS1 RER1 RERE RERG RESF1 REST RETREG1 RETREG2 RETREG3 RETSAT REV1 REV3L REX1BD REXO1 REXO2 REXO4 RFC1 RFC2 RFC3
RFC4 RFC5 RFESD RFK RFPL2 RFT1 RFTN1 RFWD3 RFX1 RFX2 RFX3 RFX5 RFX7 RFXANK RFXAP RGCC RGL1 RGL2 RGP1 RGS10 RGS14 RGS16 RGS17 RGS19 RGS2
RGS3 RGS5 RGS6 RGS9 RGS9BP RHAG RHBDD1 RHBDD2 RHBDD3 RHBDF1 RHBDF2 RHEB RHEBL1 RHEX RHNO1 RHOA RHOB RHOBTB1 RHOBTB2 RHOBTB3 RHOC RHOF RHOG RHOH RHOQ
RHOT1 RHOT2 RHOV RHPN1 RHPN1-AS1 RHPN2 RIBC1 RIC1 RIC3 RIC8A RIC8B RICTOR RIDA RIF1 RILP RILPL1 RILPL2 RIMKLA RIMOC1 RIN1 RIN2 RING1 RINT1 RIOK1 RIOK2
RIOK3 RIOX1 RIPK2 RIPK3 RIPK4 RIPOR3 RITA1 RLF RLIG1 RLIM RMC1 RMDN1 RMDN3 RMI1 RMI2 RMND1 RMND5B RMP64 RMRP RNASE4 RNASEH1 RNASEH2A RNASEH2B RNASEH2C RNASEK
RNASEK-C17orf49 RNASEL RNASET2 RND1 RND2 RND3 RNF10 RNF103 RNF11 RNF111 RNF113A RNF114 RNF115 RNF122 RNF123 RNF125 RNF126 RNF13 RNF130 RNF138 RNF138P1 RNF139 RNF141 RNF144A RNF144B
RNF145 RNF146 RNF149 RNF166 RNF167 RNF168 RNF169 RNF170 RNF187 RNF19A RNF19B RNF2 RNF20 RNF207 RNF208 RNF212 RNF213 RNF214 RNF216 RNF216P1 RNF217 RNF217-AS1 RNF224 RNF24 RNF25
RNF26 RNF31 RNF32 RNF32-DT RNF34 RNF38 RNF4 RNF40 RNF41 RNF44 RNF5P1 RNF6 RNF7 RNF8 RNFT1 RNFT2 RNGTT RNH1 RNLS RNMT RNPC3 RNPEP RNPEPL1 RNPS1 RNU11
RNU12 RNU6ATAC RO60 ROBO1 ROBO2 ROCK1 ROCK1P1 ROCK2 ROGDI ROM1 ROMO1 ROPN1L ROR1 RP2 RP9P RPA1 RPA2 RPA3 RPAIN RPAP1 RPAP2 RPAP3 RPE RPF1 RPF2
RPGR RPGRIP1L RPIA RPL10 RPL10A RPL11 RPL12 RPL13 RPL13A RPL13AP5 RPL14 RPL15 RPL17 RPL17-C18orf32 RPL18 RPL18A RPL19 RPL21 RPL21P28 RPL22 RPL22L1 RPL23A RPL23AP7 RPL24 RPL26
RPL26L1 RPL27A RPL28 RPL29 RPL3 RPL31 RPL32 RPL34 RPL35 RPL36 RPL36A RPL36A-HNRNPH2 RPL36AL RPL37 RPL37A RPL38 RPL39 RPL39L RPL4 RPL41 RPL5 RPL6 RPL7 RPL7A RPL7L1
RPL8 RPL9 RPLP0 RPLP1 RPLP2 RPN1 RPN2 RPP14 RPP25 RPP25L RPP30 RPP38 RPP38-DT RPP40 RPPH1 RPRD1A RPRD1B RPRD2 RPS10 RPS10-NUDT3 RPS11 RPS12 RPS13 RPS14 RPS15
RPS15A RPS16 RPS19 RPS19BP1 RPS2 RPS20 RPS21 RPS23 RPS24 RPS25 RPS26 RPS27 RPS27A RPS27L RPS29 RPS3 RPS3A RPS4X RPS5 RPS6KA1 RPS6KA3 RPS6KA4 RPS6KA5 RPS6KA6 RPS6KB1
RPS6KB2 RPS6KC1 RPS7 RPS8 RPS9 RPSA RPTOR RPUSD1 RPUSD2 RPUSD3 RPUSD4 RRAGA RRAGC RRAGD RRAS RRBP1 RREB1 RRM1 RRM2 RRM2B RRN3 RRN3P1 RRP1 RRP1B RRP36
RRP7A RRP7BP RRP8 RRP9 RRS1 RSAD1 RSBN1 RSBN1L RSF1 RSL1D1 RSL24D1 RSPH1 RSPH14 RSPH3 RSPH4A RSPH6A RSPO3 RSPO4 RSPRY1 RSRC1 RSRC2 RSRP1 RSU1 RTBDN RTCA
RTCB RTEL1 RTEL1-TNFRSF6B RTF1 RTKN RTKN2 RTL10 RTL3 RTL5 RTL6 RTL8A RTL8C RTN2 RTN3 RTN4 RTP4 RTRAF RTTN RUBCN RUBCNL RUFY1 RUFY2 RUNDC1 RUNDC3A RUNDC3B
RUNX1 RUNX1T1 RUNX3 RUSC1 RUSC1-AS1 RUSF1 RUVBL1 RUVBL2 RWDD1 RWDD2A RWDD2B RWDD3 RWDD4 RXFP3 RXFP4 RXYLT1 RYBP RYK RYR2 S100A13 S100A2 S100A6 S100PBP S100Z S1PR2
S1PR4 SAC3D1 SACK1D SACK1G SACM1L SACS SAE1 SAFB SAFB2 SAGE1 SALL4 SAMD1 SAMD10 SAMD12 SAMD12-AS1 SAMD13 SAMD14 SAMD15 SAMD4A SAMD4B SAMD5 SAMD8 SAMHD1 SAMM50 SAMTOR
SANBR SAP130 SAP18 SAP30 SAP30BP SAP30L SAPCD2 SAR1A SARAF SARM1 SARNP SARS1 SARS2 SART1 SART3 SASH3 SASS6 SAT1 SAT2 SATL1 SAV1 SAXO2 SAXO4 SAXO6 SAYSD1
SBDS SBDSP1 SBF1 SBF2 SBK1 SBNO2 SC5D SCAF1 SCAF11 SCAF4 SCAF8 SCAI SCAMP1 SCAMP2 SCAMP3 SCAMP4 SCAMP5 SCAND1 SCAND2P SCAP SCARB1 SCARB2 SCARF1 SCARF2 SCARNA12
